# ZNF431 (zinc finger protein 431)

Organism: Homo sapiens
Source: ChEA3 tissue library, liver
Content: genes co-expressed with the factor in samples of this tissue

Co-expressed genes (300):
ZNF714, ZNF43, SMAD2, ZNF793, ZNF8, ZNF708, ORC4, NSD3, ZNF737, ZNF551, ARID2, CDKL5, ZNF549, ODF2L, ZNF445, ZNF440, TBC1D8B, KPNA5, RASEF, ZNF91, CEP135, FAM227A, MED13L, SLC4A8, RPS6KA5,
ZNF101, MIPOL1, ASTN2, ATP9B, ZNF430, XRCC2, ZNF347, ZNF382, FAM241A, NEDD4, ZNF724, DCAF16, OPHN1, ZNF850, LRBA, ZNF681, ZNF506, WDPCP, ATAD5, C4orf36, GSG1, KMT2C, KAT6A, FSIP2, ZNF611,
CHD2, MDM4, VPS13B, CCSER1, GK5, RPAP2, ZNF738, SLC15A2, ZNF626, MORC4, MMS22L, SFT2D2, MBD5, ARID1B, ZNF426, AGO3, HTN1, SANBR, HINFP, ZNF154, MED28, ZNF486, CEP350, SHISA9, CYSLTR1,
BCAS4, SACK1F, AC004813.1, LRRC57, LCOR, FTO, CSPG4P12, EPB41L4A, SPC25, KLF8, TMEM212, TMEM45A, PCDHA4, AFG2A, ASB3, LA16C-431H6.6, CPLANE1, ZNF519, ANKRD36, GPATCH2L, ZSCAN30, SPTLC2, PEAK1, ZNF207, RNFT2,
RP11-307A17.2, ZFP82, FAR1, CEP126, NIPBL, REV3L, MSI2, PHIP, ZNF766, PCNX4, CFAP54, ZNF829, HECTD4, BLOC1S6, ZNF814, PDZD2, RP11-153M7.3, C2orf81, MYO9A, PBX1, AC073065.3, MAPKAPK5, NCBP3, SPECC1, NOPCHAP1,
GRAMD4P3, ZNF678, TPM3P9, ATAD2B, GAB1, TMEM182, SCN3B, ZNF765, ANKLE2, BRWD1, KMT2A, ZNF587, ADCY2, SLC9A4, HELB, RBM28, MACROH2A1, RP11-255H23.2, RP11-169L17.3, SON, RP11-402K9.1, ZNF85, EP300, ZNF701, CEP97,
SMG1P5, ACBD7, ZNF552, ZNF14, LINC02210, RP11-10O17.1, ALMS1, DDX50P1, ANKRD36C, DDX52, SMG1P4, NPEPPS, ZNF264, SSBP2, IZUMO2, TMED8, ELF2, RAD51D, ATF7IP, ZNF273, ESCO1, ARFGEF1, PRR14L, WTIP, FRYL,
AQR, USP34, MORN3, SLC35E3, ZNF543, SLC60A2, MRE11, ZNF677, PPIP5K2, RPS20P22, ZNF649, FAXC, ABCC5, ZNF283, MATR3, ZNF100, PPP1R12A, ZNF432, KANSL1, NLK, ZNF93, ZGRF1, ZNF26, USP33, ZNF555,
KLHL33, RP11-586D19.1, UBR5, NSD1, ZNF726, MTF2, ZNF28, ZNF772, THOC2, C3orf52, MBOAT2, TTF2, ARID1A, ARHGAP8, BIRC6, SMG1, ZNF713, RSRC2, ZNF544, TMEM236, TULP4, GSTCD, POLR2J3, NUFIP2, RP5-1000K24.2,
AL023806.1, ZSCAN25, NKTR, MED17, RAVER2, SENP5, INTU, HERC1, ZNF548, SCAF8, RP11-497H16.5, ZNF730, ZNF518B, ZNF827, SMG1P3, ZNF292, RAB3D, DRAXIN, CTD-2245F17.3, FRK, CHST6, GNAI3, RAPGEF6, CARMIL1, ZNF320,
NANOG, ZNF117, PHC3, CRACD, ZNF124, LRIG2, TCEANC2, ZNF439, KIR3DX1, PARP15, ADGRD2, RP11-382A20.3, SMCHD1, FER, CEP295, KMT2D, FZD3, ZNF525, LDHAL6CP, CENPP, MGAT4C, ZNF234, NPFFR1, STRBP, ZBTB8B,
RPGRIP1L, ARHGAP40, ZNF83, ATRX, HAUS3, ZNF609, ZNF260, ABRAXAS1, RP11-648O15.1, WSB1, INPP4B, DYRK1A, PACRGL, KIAA1328, UGGT2, INTS6L, PCSK7, RANBP2, KDM5B, AC017081.1, AC017081.3, CAPN13, SAG, ZNF620, GUSBP3
